Organism: Danio rerio
Source: Alliance of Genome Resources disease annotations
Evidence codes: IEA electronic annotation

Associated genes (5):
- ptges3b (prostaglandin E synthase 3b (cytosolic)): marker via orthology, IEA based on PTGES3 (Hsa)
- egf (epidermal growth factor): implicated via orthology, IEA based on EGF (Hsa)
- rb1 (retinoblastoma 1): implicated via orthology, IEA based on RB1 (Hsa)
- ptges3a (prostaglandin E synthase 3a (cytosolic)): marker via orthology, IEA based on PTGES3 (Hsa)
- mgmt (O-6-methylguanine-DNA methyltransferase): implicated via orthology, IEA based on MGMT (Hsa)

Disease: oligodendroglioma
A relatively slow-growing glioma that is derived from oligodendrocytes and tends to occur in the cerebral hemispheres, thalamus, or lateral ventricle. They may present at any age, but are most frequent in the third to fifth decades, with an earlier incidence peak in the first decade. Histologically, these tumors are encapsulated, relatively avascular, and tend to form cysts and microcalcifications. Neoplastic cells tend to have small round nuclei surrounded by unstained nuclei. The tumors may vary from well-differentiated to highly anaplastic forms. (From DeVita et al., Cancer: Principles and Practice of Oncology, 5th ed, p2052; Adams et al., Principles of Neurology, 6th ed, p655)
Identifier: DOID:3181
Synonyms: oligodendroblastoma; oligodendroblastomas; oligodendroglial neoplasm; oligodendroglial tumor; oligodendrogliomas; well differentiated oligodendroglioma
Parent terms: is a high grade glioma
